dihydropyrimidinuria
Homo sapiens, Harmonizome dataset OMIM Gene-Disease Associations

Dihydropyrimidinase (DPD) deficiency is a very rare pyrimidine metabolism disorder with a variable clinical presentation including gastrointestinal manifestations (feeding problems, cyclic vomiting, gastroesophageal reflux, malabsorption with villous atrophy), hypotonia, intellectual deficit, seizures, and less frequently growth retardation, failure to thrive, microcephaly and autism. Asymptomatic cases are also reported. DPD deficiency increases the risk of 5-FU toxicity. (Orphanet Rare Disease Ontology, Orphanet_38874)

Link: http://www.omim.org/entry/222748
Set type: phenotype
Association: gene-phenotype associations by literature evidence for phenotype-causing gene mutations
Measurement: association by literature curation

Genes (1):
- DPYS (dihydropyrimidinase)
